# pathological

Organism: Homo sapiens
Source: Harmonizome dataset GeneRIF Biological Term Annotations
Set type: biological term
Association: gene-biological term associations from literature-supported statements describing functions of genes
Measurement: association by literature curation

Genes (732):
UGT1A1, SH3KBP1, SLC1A1, SLC9A1, ATXN3, AMH, PCDH12, CORT, CCL18, SPTAN1, NMNAT2, TFF3, MAPK3, AICDA, IGF1R, MYL2, ANXA1, MMP13, HRAS, SERPINE1, SFN, ADAM17, CDKN2A, HOXC9, ZFTA,
COL9A3, FLNC, NOTCH1, KEAP1, KRAS, MTRR, TGFBR2, TNC, MIR383, PXN, KIT, PREP, L1CAM, MYC, PADI2, CD276, COP1, UCHL1, MPZ, CD274, RPTOR, MIF, SLC6A1, OCLN, MB,
PREX2, NFE2L2, ELANE, FRAT1, ANXA2, MIR100, NRP1, PPL, LNPEP, GATA3, EFNB2, ERCC5, IL17A, RASSF1, SNCA, PTPRT, HSP90AA1, CD44, GSK3A, CAPN1, GAR1, AREG, BSG, STAT3, CXCR4,
ADGRG6, MIR504, HSD11B2, ITGA5, RAC1, PSEN1, ALCAM, CHEK2, ERBB2, SLC26A4, AQP4, NPPA, DRD3, GSTP1, EGLN1, CCL2, FOXG1, CEACAM5, BRAF, ACE2, FAP, CD28, ALK, AKAP1, HMOX1,
RYR1, NFATC1, SELENOP, CALCB, CAP1, DMPK, MMP1, ATF4, AXIN2, AGER, COL4A2, KITLG, FXN, CBX1, MT-ND5, CRP, MUTYH, FGD1, ABCC11, ATF3, CLDN2, RCVRN, PEBP1, CTNNB1, CNTN4,
CDH2, ITGAV, CHGA, EZH2, F8, REST, POLG, NPY5R, MRTFB, CST3, WWP1, EZR, KLRD1, STAT1, NDRG2, S100A4, NOS3, CLU, CASP3, SLC6A6, VASN, NPSR1, IFNAR1, SHH, PRMT1,
PDHA1, RET, PDCD1, CTNND2, FGF1, TP63, CTSK, PLD2, ANPEP, TNFRSF11A, CD82, LOC643387, CACNA1A, IGFBP1, IL6, RYR2, KLK14, GBA1, SPART, BAG1, STK11, CGA, FN1, USP4, NFKB1,
DUX4L1, HPSE, ERCC1, MIR155, MTHFR, PRSS2, CNR1, PEPD, VCP, TUBB4A, ZNF260, RPS6KB1, ATN1, CNBP, KL, TPH2, SOCS3, BAX, PRNP, RARB, MAP1LC3A, DRD2, IGF2R, CD2AP, HTR2A,
BIN1, FLI1, VWF, DEFB4A, IGF1, CPE, PNLIP, TP53INP1, TRPV2, PADI4, AVPR2, LRP2, HTT, ETS1, ECM1, APAF1, PRDX5, RTN4, TNFSF10, POU5F1, MAP3K14, ACKR3, MTOR, EGR1, IL23R,
OGA, DKK1, KLK3, CCL19, NDP, FMO1, TTN, SOX4, TNFSF12, ALDH1A1, NR1I2, UMPS, LHCGR, ATXN1, MGAM, CAST, SLC6A3, PRELP, SELENON, DDX3X, GRIN3B, VIM, FLT1, PRKCG, GNB3,
NEBL, MIR21, PMP22, TERT, PPARG, MMP9, CD46, DSPP, VLDLR, CAPN2, TIE1, DYNC1H1, MCM2, PLA2G2A, BCHE, GRIN3A, MSH2, LRRK2, BRCA2, COL4A1, MIR31, LCN2, FLT3, NANOS2, SOAT2,
ACTA1, FABP4, NOTCH2, TPP1, IL1B, ICOS, MUC5AC, NT5C3A, PPP1R10, NOX1, FOS, WT1, SCG3, BGN, BDNF, JAK2, PARK7, FBXO32, GBP1, UBE3A, TMEM127, TNNT2, INHBC, SOD1, E2F4,
LEPQTL1, ENPEP, BRCA1, CDH5, MMP20, ESR1, BMP7, CD36, NAMPT, GSTT1, INA, DYRK1A, DSC3, GJB2, SPP1, EPO, PLD1, PTPN11, GSK3B, SEPTIN11, TK1, CNN1, PIN1, ENAH, NEWENTRY,
MAPK1, PTPRO, CAV3, HGF, COL4A6, TEK, CYP2C8, MAPT, MIR212, TACSTD2, HSPA5, PRMT3, MEF2A, S100B, MRTFA, GRN, TLR4, AKAP13, PRKCZ, VEGFA, GNAQ, VDR, MGP, HIF1A, MUC1,
CFLAR, TOPBP1, BCL2, GADD45B, LMNB1, LGALS1, ISL1, KARS1, MYH7, CHIT1, KCNK1, APC, EGFR, RELA, PTTG1, C1QBP, ITGB6, PTRH2, ATXN2, ABCB1, MKI67, EYA4, TPPP, FGFR4, LRP1,
MST1R, PTP4A3, INHBA, CD63, ADAM15, MYH9, ATP1B1, ERAP1, TGFB1, CSF1, CCN1, NHERF1, ABCA7, BCL11B, PRKCI, ADARB1, TNFRSF6B, VSNL1, OPTN, GREM1, PFKFB3, PPARD, DNM2, SOX10, TWIST1,
APOE, DDR1, NOS1, LEP, TOMM70, FUS, SERPINC1, PLA2G10, CXCL12, RHOA, TUBB3, TGM2, AR, TIMM17A, CCDC88A, TGM1, KMT2A, PAK4, HSPA6, MIR26A1, MIR126, KLRC1, ZNF37A, PLA2G4A, IQSEC1,
GJB1, ERBB4, HDAC6, PARD3, PRG2, NPM1, TLR9, NF1, MYO7A, AHR, SDHB, SOX2, FGL2, BMI1, ANGPT1, SART3, GRM5, MTR, ITM2B, TFF1, DAD1P1, ITGB1, C4B, SEC14L2, TNFSF11,
FOLR1, MLC1, SLC40A1, PF4, CX3CR1, IL22, F2, PML, LAMP2, UCN3, GPR55, LDLRAP1, IRS1, DMP1, GJB6, CCND1, TRIM9, PF4V1, ENPP2, ITGB4, E2F5, TBP, USF1, GNL3, FGF7,
AQP1, BICD2, GSTM1, KLK6, PDCD1LG2, TTR, SCAF1, NME1, CYBA, GSN, FOSL1, FOXM1, AIMP1, SLC12A1, RBAK, CCR2, DES, SKP2, MUC16, RING1, NKX2-1, VCAM1, CADM1, IL18, CNDP1,
SOX8, GRK5, AKT1, HSP90B1, HLA-G, GNE, IKBKG, OLR1, PCSK9, TNNI3, CALR, LIN28A, PPM1D, FOXE1, AKT2, KDR, CA9, LRRK1, DISC1, COMT, BPIFA1, TP53, TGFA, CAMP, PTGS2,
BMAL1, JPH3, COL2A1, ADM, MLH1, COL8A2, CACNA1D, KDM1A, SCN5A, RASGRP3, DAB2, CSK, RB1, PTGS1, BIRC7, CTLA4, NTRK2, XIAP, PAK2, PSME3, KISS1, PMEL, HES1, JUN, ATPSCKMT,
CAPNS1, FRS3, GJA1, IL12A, KLRK1, FLOT1, TREX1, NPPB, PRRT2, KLK15, CACNA1H, UBIAD1, GRK2, PTCH1, CREB1, GRM3, TYMP, COL16A1, ITGB3, IGF2, C9orf72, MMP7, EGLN2, PTK2, SLC11A1,
AMFR, LMNA, MSN, G6PD, DIABLO, CD80, TPM1, MAP2K2, TARDBP, ZC3H12A, MTMR1, PRKAG2, CPM, MCAM, CXCL16, CXCL2, GLO1, PIWIL1, REM2, RRM1, IAPP, PDGFRA, TNNC1, EGLN3, MAPK8IP1,
CDH1, CAV1, GJA3, INHA, TRPM8, ACE, F3, MIR210, CD163, TNFRSF11B, APLNR, ANGPT2, ECRG4, PLK1, SDCBP, KCNH2, TNFSF15, PROZ, PINK1, TRPM7, S100A11, CXCL6, SRC, COL1A1, CEACAM1,
CCN2, TOLLIP, VCAN, BDKRB1, STAT4, SRGN, RNASEL, ARHGEF2, PABPN1, RACK1, NTF4, B2M, ABCC5, SNAI2, RETN, PDE5A, KCNQ1, APOL1, GHRL, APP, MGMT, PCOLCE, SFMBT1, TMEM106B, SOX9,
TFAM, TRPA1, ROS1, PROC, VTCN1, SLC7A5, MFAP4, TCF7L2, TUBA1A, SORL1, PNPLA3, ATRX, MAP2K4, BIRC5, CFTR, NR3C1, MMP3, SCN1A, TOX4, PPP3CA, TGFB3, TFF2, TIMP2, TNF, CXCL8,
CEBPB, BMP2, DCN, MMP14, GPRASP1, ST14, NR1H4, RUNX1, ANOS1, ESR2, PGR, LAMP1, LGALS9, MBNL2, NOS2, GHR, SLC2A3, SLC3A2, ADD1, DNAJC5, SPINT1, SERPINE2, FOXP3, SLC35F2, PARP1,
SLC10A2, AGT, SLC24A4, CXCL13, F5, SGCD, SGK1, HLA-DRB5, PIK3C3, THBS1, LEPR, MEP1B, CASR, MECP2, BACE1, FHIT, NELFCD, KRT7, COL9A2, ICAM1, MANF, SPRY2, SERPINB3, STX6, PDE4A,
PTEN, NOTCH3, ADAMTS5, PXDN, SNAI1, HSPB1, TRPV1
